Phenotype: abnormal retina rod bipolar cell morphology
Species: Mus musculus
Database: Mouse Genome Informatics, Mammalian Phenotype annotations of single-gene genotypes
Description: any structural anomaly of the bipolar cells that function in low light and transmit signals only through amacrine cells
Identifier: MP:0006074
Synonyms: abnormal retinal rod bipolar cell morphology
Parent terms: is a abnormal retina bipolar cell morphology

Genes whose perturbation gives this phenotype (22):
- Amigo1 (adhesion molecule with Ig like domain 1): Amigo1<tm1.1(KOMP)Vlcg>/Amigo1<tm1.1(KOMP)Vlcg> PMID:35169021
- Amigo2 (adhesion molecule with Ig like domain 2): Amigo2<em#Dke>/Amigo2<em#Dke> PMID:31693896
- Atoh7 (atonal bHLH transcription factor 7): Atoh7<tm1Gla>/Atoh7<tm1Gla> PMID:15980246
- Bhlhe23 (basic helix-loop-helix family, member e23): Bhlhe23<tm1Dbra>/Bhlhe23<tm1Dbra> PMID:15363390
- C3 (complement component 3): C3<tm1Crr>/C3<tm1Crr> PMID:23074214
- C3ar1 (complement component 3a receptor 1): C3ar1<tm1Cge>/C3ar1<tm1Cge> PMID:23074214
- Cabp4 (calcium binding protein 4): Cabp4<tm1Kpal>/Cabp4<tm1Kpal> PMID:15452577
- Cacna1f (calcium channel, voltage-dependent, alpha 1F subunit): Cacna1f<tm1Ntbh>/Y PMID:16155113; Cacna1f<tm1Ntbh>/Cacna1f<tm1Ntbh> PMID:16155113; Cacna1f<nob2>/Cacna1f<nob2> PMID:16597347; 1 more
- Cfh (complement component factor h): Cfh<tm1Mbo>/Cfh<tm1Mbo> PMID:17921253
- Cngb1 (cyclic nucleotide gated channel beta 1): Cngb1<tm1.1Biel>/Cngb1<tm1.1Biel> PMID:15634774
- Crx (cone-rod homeobox): Crx<tm1Clc>/Crx<tm1Clc> PMID:14730587
- Dab1 (disabled 1): Dab1<scm>/Dab1<scm> PMID:11580894
- Dscaml1 (DS cell adhesion molecule like 1): Dscaml1<Gt(CC0772)Wtsi>/Dscaml1<Gt(CC0772)Wtsi> PMID:19945391
- Fat3 (FAT atypical cadherin 3): Fat3<tm1.2Good>/Fat3<tm1.2Good> PMID:21903076
- Gnat2 (G protein subunit alpha transducin 2): Gnat2<m1Erica>/Gnat2<m1Erica> PMID:23580486
- Gnb3 (guanine nucleotide binding protein (G protein), beta 3): Gnb3<tm1(KOMP)Vlcg>/Gnb3<tm1(KOMP)Vlcg> PMID:22895717
- Ppt1 (palmitoyl-protein thioesterase 1): Ppt1<tm1Hof>/Ppt1<tm1Hof> PMID:31578378
- Reln (reelin): Reln<rl-2J>/Reln<rl-2J> PMID:11580894
- Slc4a3 (solute carrier family 4 (anion exchanger), member 3): Slc4a3<tm1Ges>/Slc4a3<tm1Ges> PMID:17786210
- Sstr1 (somatostatin receptor 1): Sstr1<tm1Dric>/Sstr1<tm1Dric> PMID:14750962
- Sstr2 (somatostatin receptor 2): Sstr2<tm1Pce>/Sstr2<tm1Pce> PMID:17425570; Sstr2<tm1Pce>/Sstr2<tm1Pce> PMID:14750962
- Tlr4 (toll-like receptor 4): Tlr4<lps-del>/Tlr4<lps-del> PMID:18981228
